microRNA set: negative regulation of transcription by RNA polymerase I (GO:0016479)
Species: Homo sapiens
Database: miEAA, GO Annotations indirect mature

microRNAs (220):
hsa-miR-101-3p hsa-miR-601 hsa-miR-23b-3p hsa-miR-222-3p hsa-miR-186-5p hsa-miR-8485 hsa-miR-874-5p hsa-miR-33a-3p hsa-miR-512-5p hsa-miR-4793-3p hsa-miR-1911-3p hsa-miR-151a-5p hsa-miR-6838-5p hsa-miR-1252-3p hsa-let-7a-5p hsa-miR-6742-3p hsa-miR-6720-5p hsa-miR-1202 hsa-miR-4328 hsa-miR-155-5p hsa-miR-5680 hsa-miR-4304 hsa-miR-766-3p hsa-miR-124-3p hsa-miR-4517
hsa-miR-7113-5p hsa-miR-449a hsa-miR-17-5p hsa-miR-4802-3p hsa-miR-3144-3p hsa-miR-4635 hsa-miR-5006-5p hsa-miR-363-3p hsa-miR-1-3p hsa-let-7e-5p hsa-miR-660-3p hsa-miR-568 hsa-miR-15b-5p hsa-miR-4783-3p hsa-miR-3160-3p hsa-miR-4765 hsa-miR-6769b-3p hsa-miR-6730-3p hsa-miR-486-3p hsa-let-7a-2-3p hsa-miR-508-5p hsa-miR-195-5p hsa-miR-767-5p hsa-miR-4487 hsa-miR-301a-5p
hsa-miR-181b-5p hsa-miR-4684-5p hsa-miR-301b-5p hsa-miR-3929 hsa-miR-3148 hsa-miR-661 hsa-miR-15a-5p hsa-miR-4668-5p hsa-miR-146a-3p hsa-miR-34c-5p hsa-miR-615-3p hsa-miR-517-5p hsa-miR-6783-5p hsa-miR-4641 hsa-miR-1910-3p hsa-miR-1180-3p hsa-miR-181d-5p hsa-miR-3972 hsa-miR-302c-5p hsa-miR-4701-3p hsa-miR-6794-5p hsa-miR-6849-3p hsa-miR-25-3p hsa-miR-5586-3p hsa-miR-3921
hsa-miR-125b-5p hsa-miR-802 hsa-miR-4669 hsa-miR-5008-5p hsa-miR-1538 hsa-miR-3918 hsa-miR-3915 hsa-miR-6512-5p hsa-miR-19b-3p hsa-miR-5692a hsa-miR-449c-5p hsa-miR-1245a hsa-miR-219a-1-3p hsa-miR-4252 hsa-miR-4755-3p hsa-miR-4679 hsa-miR-942-5p hsa-miR-625-5p hsa-miR-16-5p hsa-miR-6837-5p hsa-miR-424-5p hsa-miR-1251-5p hsa-miR-19a-3p hsa-miR-338-5p hsa-miR-642a-3p
hsa-miR-642b-3p hsa-miR-4722-5p hsa-miR-324-5p hsa-miR-1301-3p hsa-miR-6817-3p hsa-miR-34a-5p hsa-miR-4268 hsa-miR-324-3p hsa-miR-367-3p hsa-miR-6089 hsa-miR-935 hsa-miR-196a-5p hsa-miR-6873-3p hsa-miR-8070 hsa-miR-181c-5p hsa-miR-92a-3p hsa-miR-331-3p hsa-miR-5681b hsa-miR-571 hsa-miR-4797-3p hsa-miR-6729-3p hsa-miR-7-5p hsa-let-7c-5p hsa-miR-6776-5p hsa-miR-2467-5p
hsa-miR-3667-5p hsa-miR-378a-3p hsa-miR-485-5p hsa-miR-493-5p hsa-miR-8079 hsa-miR-606 hsa-miR-3157-5p hsa-miR-4691-3p hsa-miR-449b-3p hsa-miR-6507-5p hsa-let-7g-3p hsa-miR-93-5p hsa-miR-4662a-5p hsa-miR-149-5p hsa-miR-193a-3p hsa-miR-4264 hsa-miR-4423-3p hsa-miR-548e-5p hsa-miR-4723-3p hsa-miR-5193 hsa-miR-6507-3p hsa-miR-181a-5p hsa-miR-2682-5p hsa-miR-3975 hsa-miR-4253
hsa-miR-4634 hsa-miR-6798-5p hsa-miR-543 hsa-miR-100-5p hsa-miR-497-5p hsa-miR-325 hsa-miR-484 hsa-miR-6884-5p hsa-miR-31-5p hsa-miR-449b-5p hsa-miR-193b-3p hsa-miR-34b-5p hsa-miR-769-5p hsa-miR-200c-3p hsa-miR-3183 hsa-miR-6079 hsa-miR-942-3p hsa-miR-144-3p hsa-miR-218-5p hsa-miR-32-5p hsa-miR-103a-3p hsa-miR-221-3p hsa-miR-3143 hsa-miR-671-5p hsa-miR-7703
hsa-miR-940 hsa-miR-4649-3p hsa-miR-198 hsa-miR-4745-3p hsa-miR-27b-3p hsa-miR-1264 hsa-miR-3928-3p hsa-miR-628-3p hsa-miR-500a-3p hsa-miR-2681-5p hsa-miR-4511 hsa-miR-3133 hsa-miR-6753-5p hsa-miR-4653-5p hsa-miR-6893-5p hsa-miR-542-3p hsa-miR-3188 hsa-miR-328-3p hsa-miR-23a-3p hsa-miR-1262 hsa-miR-425-5p hsa-miR-6511a-5p hsa-miR-877-3p hsa-miR-92b-3p hsa-miR-99a-5p
hsa-miR-107 hsa-miR-6805-5p hsa-miR-99b-5p hsa-miR-7162-3p hsa-miR-4685-5p hsa-miR-451b hsa-miR-6808-5p hsa-miR-7110-3p hsa-let-7c-3p hsa-miR-4716-3p hsa-miR-6828-5p hsa-miR-4699-5p hsa-miR-4478 hsa-miR-7160-3p hsa-miR-6512-3p hsa-let-7b-5p hsa-miR-558 hsa-miR-20a-5p hsa-miR-6736-5p hsa-miR-7852-3p
